UT7 HAEMATOPOIETIC AND LYMPHOID TISSUE
Homo sapiens, Enrichr library Cancer Cell Line Encyclopedia

Set type: genes highly expressed in a cancer cell line relative to other lines
Resource: https://portals.broadinstitute.org/ccle/home

Genes (516):
ABCB11, ABCC4, ACKR1, ACSM3, ADAMTS14, ADAMTS3, ADAT2, ADGRB3, ADGRE2, ADRA2A, AGPAT4, AGPAT4-IT1, AHSP, AIF1, AK3, AK8, AKAP19, ALDH8A1, AMHR2, ANGPT2, ANGPTL6, ANK1, ANKRD27, ANKRD55, APLF,
APOBR, APOC1, APOE, ARFGAP1, ARHGAP6, ARMH1, ARRB1, ATF7IP2, ATG16L2, ATG4C, ATP13A4, ATP6V0A2, ATP7A, ATP7B, ATP8B3, AURKC, BACH1, BIN2, BLZF1, BMP2K, BMP6, BOLA3-DT, BRD10, BRWD1, BSDC1,
BTK, C11orf21, C12orf76, C14orf39, C20orf203, C6orf163, C8orf44, CA1, CA5B, CASS4, CAVIN2, CBFA2T3, CCDC169, CCDC171, CCDC7, CCL23, CCNYL2, CCRL2, CD200R1, CD300A, CD300C, CD33, CD36, CD84, CDC14A,
CDC37, CDC37L1, CDC5L, CDK19, CDKL1, CDKN2D, CEP57L1, CETP, CFAP161, CFAP210, CFP, CHD5, CKM, CLCN4, CLEC11A, CLEC1B, CLEC4M, CMTM5, CNGA1, CNOT8, CNST, CNTLN, COL23A1, COL6A5, COL6A6,
COLQ, CPA3, CPB1, CR1, CR1L, CRLS1, CRYBB2, CSF2RB, CTNNBL1, CTR9, CYP4F2, CYP7B1, CYTL1, DAB1, DAPK2, DCUN1D5, DEFB124, DENND4C, DLGAP3, DNM2, DOCK8, DUSP21, DYNLT5, DYRK1A, EFHC2,
EIF3G, ELOF1, EMID1, ENPP3, ENTHD1, EPB42, EPOR, EPS15, ERG, ERMAP, ERVFRD-1, ESAM, EXOC3L2, FAM117A, FAM124B, FAM13A-AS1, FAM178B, FAM30A, FAM32A, FAM43B, FAM81B, FAM8A1, FBRS, FBXL12, FCER1A,
FCER1G, FERMT3, FMO1, FMO5, FPR3, FREM1, FRMD1, FUT1, GAB3, GABBR1, GABRA1, GABRE, GABRG2, GAPT, GATA1, GATA2, GATA5, GBGT1, GCSAML, GDF11, GFI1B, GGTA1P, GJA4, GMPR, GNMT,
GP1BA, GP5, GP6, GPR85, GPSM3, GRAP2, GTF2F1, GUSBP1, GYS2, HAUS6, HAVCR2, HBB, HBBP1, HBD, HBG2, HCST, HDAC7, HDC, HERC1, HERC2, HP1BP3, HPGDS, HPSE2, HYAL3, HYMAI,
ICAM4, ICAM5, IL23R, IL3RA, IL40, INPP5D, IRAK3, IRX1, ITGA2B, ITGAM, ITGB1BP2, ITGB3, JAK2, KAZN, KCNH2, KCNK6, KCNMB2, KDM5D, KEAP1, KEL, KLF1, KLHDC1, KLRG1, KRI1, LAT,
LCA5, LCP2, LDB1, LDLRAD4, LGALS12, LINC00921, LINC01590, LMO2, LOC100132618, LOC100287177, LOC100379224, LOC100505555, LOC100506174, LOC100506331, LOC100506354, LOC100507039, LOC100507094, LOC100507311, LOC100507462, LOC100507557, LOC100616668, LOC144571, LOC147670, LOC284804, LOC286367,
LOC386758, LOC388588, LOC401134, LOC440131, LOC643201, LOC647979, LOC728052, LOC728537, LOC728606, LOC81691, LPAR4, LRRC70, LST1, LTC4S, LTK, LY6G6F, LYL1, LYVE1, MADD, MAML1, MAML3, MAN2A2, MAP1S, MAPK8IP3, MCTP2,
MED23, MINAR1, MIR29C, MLC1, MLLT1, MMRN1, MORC3, MPIG6B, MPL, MPP1, MRGPRX2, MS4A2, MTM1, MYCT1, MYL4, MYLK4, MYO16, MYO1F, MYO9B, N4BP2L1, NAA80, NAT8B, NCF4, NDUFC2, NFE2,
NIPSNAP3B, NLRC3, NME8, NPAT, NRGN, NTRK1, NXF3, OR2L13, P2RX1, P2RY1, PAXBP1-AS1, PCP2, PCYT1B, PCYT2, PDE4A, PEAR1, PECAM1, PF4, PHACTR4, PHKB, PICALM, PIEZO2, PIK3R6, PIKFYVE, PIP5K1B,
PITPNM2, PLA2G6, PLCB2, PLCL1, PLCXD1, PLEK, PLPP6, PLVAP, PLXNC1, PPBP, PRDM10, PRG2, PRKCB, PRKCQ, PRKCSH, PRKY, PTGER3, PTGIR, PTGS1, PTH2R, PWP2, RAB37, RAB6B, RAB8A, RAMP3,
RANBP6, RASAL3, RASGRP2, RASGRP4, RAVER1, RBM39, RCL1, RENBP, RFTN2, RGS18, RGS6, RGS9BP, RHAG, RHOG, RIN3, RIPOR3, RNF24, ROBO2, RRAGA, RRAGB, RSRP1, RUFY1, RYR2, RYR3, SAFB2,
SAMSN1, SCAF8, SCARF1, SCARNA2, SELP, SHANK3, SHPRH, SIGLEC11, SIGLEC16, SIGLEC17P, SIGLEC5, SIGLEC6, SIN3B, SIRAL2, SLA2, SLC10A7, SLC13A3, SLC15A2, SLC18A2, SLC24A4, SLC25A48, SLC9A9, SMARCA2, SMIM8, SNAPC3,
SOS1, SOSTDC1, SPN, SPP2, SPTA1, SPTBN2, ST7L, STARD8, STAT5A, STATH, STX11, STXBP5, SUCNR1, SUSD1, SVOPL, SWSAP1, SWT1, SYCP2L, SYNJ1, SZT2, TAF7L, TAGAP, TAL1, TBXAS1, TEC,
TEKT3, TEPSIN, TESPA1, TEX2, TFEC, TFR2, TIE1, TIPE1, TIPE2, TLDC2, TM6SF1, TMED1, TMEM88, TMEM91, TP53RK, TPSAB1, TPSG1, TRAPPC10, TREML2, TRPC2, TSGA10, TSPAN32, TTC39B, TTLL2, TTTY10,
TTTY14, TUBB1, TVP23C, TXK, TYK2, TYROBP, UBASH3A, UBQLNL, UBR1, UBR4, UBXN10, UBXN6, UROD, USP15, USP48, USP51, VN1R1, VPS13A, VPS50, VWDE, VWF, WRNIP1, WT1-AS, XIRP2, XK,
YOD1, ZBTB16, ZBTB46, ZBTB48, ZDHHC14, ZDHHC21, ZEB2, ZFPM1, ZMYND8, ZNF175, ZNF202, ZNF22-AS1, ZNF224, ZNF225, ZNF229, ZNF230, ZNF233, ZNF266, ZNF292, ZNF317, ZNF333, ZNF37BP, ZNF404, ZNF418, ZNF440,
ZNF441, ZNF451, ZNF461, ZNF529, ZNF546, ZNF560, ZNF561, ZNF562, ZNF627, ZNF628, ZNF653, ZNF69, ZNF763, ZNF792, ZNF823, ZNF846
